protein binding (part 39 of 61)
Homo sapiens, Gene Ontology annotations

Binding to a protein.

Identifier: GO:0005515
Synonyms: protein amino acid binding
Parent terms: is a binding
Child terms with annotated genes: SNARE binding (98); opsonin binding (21); complement binding (25); farnesylated protein binding (1); G-protein alpha-subunit binding (31); fibronectin binding (29); p53 binding (71); opsin binding (5); dystroglycan binding (12); signaling receptor binding (1356); calmodulin binding (123); lamin binding (17); profilin binding (12); beta-catenin binding (105); cytoskeletal protein binding (962); transcription factor binding (592); Wnt-protein binding (31); growth factor binding (128); enzyme binding (2112); protein domain specific binding (603); cytokine binding (142); clathrin binding (47); cyclin binding (32); hemoglobin binding (9); GTP-dependent protein binding (24); beta-2-microglobulin binding (11); kininogen binding (2); heat shock protein binding (133); translation initiation factor binding (33); G-protein beta-subunit binding (24); G-protein gamma-subunit binding (2); haptoglobin binding (2); ubiquitin-like protein binding (112); copper-dependent protein binding (2); GTPase activating protein binding (12); apolipoprotein binding (18); very-low-density lipoprotein particle binding (5); inhibin binding (4); nodal binding (6); co-receptor binding (13); histone binding (172); identical protein binding (2226); X11-like protein binding (1); ATP-dependent protein binding (7); SMC family protein binding (1); laminin binding (25); proteoglycan binding (40); angiostatin binding (4); phosphatidylinositol 3-kinase binding (27); insulin binding (5); insulin receptor substrate binding (13); transmembrane transporter binding (148); S100 protein binding (14); alpha-catenin binding (11); gamma-catenin binding (12); dynein light chain binding (9); dynein heavy chain binding (14); dynein intermediate chain binding (37); TRAIL binding (5); SMAD binding (79)
Aspect: molecular function
Further genes annotated only to more specific terms: 1014
Evidence codes: IDA direct assay; IMP mutant phenotype; IPI physical interaction; ISS sequence or structural similarity; TAS traceable author statement

Genes annotated directly, continued:
- FBXL22: enables, IPI with ACTN2 PMID:22972877; IPI with SKP1 PMID:22972877; IPI with FLNC PMID:22972877; IPI with SKP1 PMID:32296183; 1 more
- CXCL2: enables, IPI with DPP4 PMID:18275857; IPI with DPP4 PMID:21314817; IPI with PF4 PMID:28381538; IPI with CCL5 PMID:28381538; 1 more
- DHH: enables, IPI with HHIP PMID:19561611; IPI with CDON PMID:20519495; IPI with BOC PMID:20519495
- SPAG16 (sperm associated antigen 16): enables, IPI with VEZF1 PMID:32296183; IPI with MRPL1 PMID:32296183; IPI with AP3M1 PMID:32296183; IPI with KLF11 PMID:32814053
- TERB1: enables, IPI with TERF1 (occurs in chromosome, telomeric region) PMID:29083416; IPI with TERB2 (has input TERB2) PMID:30718482
- CHAC1: enables, IPI with RHOXF2 PMID:16189514
- WDR48: enables, IPI with USP1 PMID:18082604; IPI with USP12 PMID:19075014; IPI with USP46 PMID:19075014; IPI with USP1 PMID:19615732; 10 more
- SRPK3: enables, IPI with SRPK1 PMID:23602568; IPI with SRPK1 PMID:32707033; IPI with YWHAE PMID:36931259
- GSTP1: enables, IPI with TRAF2 PMID:16636664; IPI with UniProtKB:P19712-PRO_0000038050 PMID:24965446; IPI with TRAF2 PMID:25241761; IPI with KRTAP10-7 PMID:25416956; 26 more
- UCHL3: enables, IPI with CLPB PMID:19615732; IPI with SMAD1 PMID:21453705; IPI with UniProtKB:G5E9A7 PMID:32814053; IPI with SPRED1 PMID:32814053; 1 more
- RNF11: enables, IPI with STAMBP PMID:14755250; IPI with UBB PMID:14755250; IPI with RPS27A PMID:14755250; IPI with SMURF2 PMID:14755250; 254 more
- CNOT8: enables, IPI with CNOT1 PMID:10637334; IPI with CNOT3 PMID:10637334; IPI with BTG1 PMID:11136725; IPI with BTG2 PMID:11136725; 21 more
- GRIP2 (glutamate receptor interacting protein 2): enables, IPI with PRLHR PMID:11641419; IPI with NECTIN1 PMID:26787460; IPI with REELD1 PMID:36115835; IPI with GAGE12J PMID:36115835; 420 more
- SEZ6L: enables, IPI with GPRASP2 PMID:32296183; IPI with UBQLN2 PMID:32296183; IPI with UBQLN1 PMID:32296183
- FKBP6 (FKBP prolyl isomerase family member 6 (inactive)): enables, IPI with NME7 PMID:16189514; IPI with OSBP PMID:25036637; IPI with UniProtKB:Q3UJD6-2 PMID:25036637; IPI with UniProtKB:G2XKQ0 PMID:25416956; 47 more
- LCMT2: enables, IPI with RNF144B PMID:12853982; IPI with ACTN4 PMID:25910212
- SESN2: enables, IPI with PRDX1 PMID:15105503; IPI with TSC2 PMID:18692468; IPI with TSC1 PMID:18692468; IPI with RBX1 PMID:23274085; 16 more
- LRRN4: enables, IPI with CYSRT1 PMID:32296183; IPI with HSF2BP PMID:32296183; IPI with KRTAP1-1 PMID:32296183; IPI with DZIP1L PMID:32296183; 1 more
- HNRNPH1: enables, IPI with CELF1 PMID:16946708; IPI with MBNL1 PMID:16946708; IPI with IGF2BP1 PMID:17289661; IPI with DDX5 PMID:24910439; 47 more
- TIMM10B (translocase of inner mitochondrial membrane 10B): enables, IPI with TIMM29 PMID:27554484; IPI with EIF3F PMID:32296183; IPI with MEIS2 PMID:32296183; IPI with HGS PMID:32296183; 3 more
- FOXD2: enables, IPI with UniProtKB:A2RRN7 PMID:32296183; IPI with CYSRT1 PMID:32296183; IPI with NOTO PMID:32296183; IPI with FOXH1 PMID:32296183; 13 more
- ACTL9: enables, IPI with ACTL7A PMID:33626338
- FAM3C: enables, IPI with CREB3L1 PMID:25416956; IPI with CREB3L1 PMID:31515488; IPI with TMPRSS2 PMID:32296183; IPI with GPR42 PMID:32296183; 52 more
- ZFYVE27: enables, IPI with RAB11A PMID:17082457; IPI with FKBP8 PMID:17082457; IPI with FKBP8 PMID:18459960; IPI with VAPB PMID:19289470; 38 more
- PPP1R35: enables, IPI with RTTN PMID:30168418; IPI with PPP1CA PMID:30230954
- TSPYL6: enables, IPI with MAGEA6 PMID:32296183; IPI with KRTAP6-2 PMID:32296183; IPI with UniProtKB:Q3LI67 PMID:32296183; IPI with KRTAP19-6 PMID:32296183; 8 more
- GJA4: enables, IPI with OPRM1 PMID:23840749; IPI with OPRM1 PMID:28298427; IPI with CD81 PMID:32296183; IPI with MS4A13 PMID:32296183; 2 more
- CBFB: enables, IPI with RUNX1 PMID:10856244; IPI with RUNX1 PMID:12217689; IPI with RUNX1 PMID:17431401; IPI with MAP2 PMID:20195357; 14 more
- BGLAP: enables, IPI with ASPH PMID:32296183
- STAB1: enables, IPI with CHID1 PMID:16357325; IPI with FN1 PMID:34968453
- ADCY9: enables, IPI with PXYLP1 PMID:33961781
- WDR81 (WD repeat domain 81): enables, IPI with WDR91 PMID:26783301; IPI with WDR91 PMID:27126989; IPI with SQSTM1 PMID:28404643; IPI with MAP1LC3C PMID:28404643
- ARPP21: enables, IPI with SPRED1 PMID:32814053
- MAJIN: enables, IPI with CRYBB3 PMID:28514442; IPI with TERB2 (occurs in nuclear membrane; has input TERB2) PMID:30718482; IPI with PRKAB2 PMID:32296183; IPI with COL8A1 PMID:32296183; 5 more
- MKKS: enables, IPI with CCDC28B PMID:16327777; IPI with DISC1 PMID:18762586; IPI with BBS12 PMID:20080638; IPI with BBS2 PMID:20080638; 10 more
- TTF2: enables, IPI with CDC5L PMID:12927788; IPI with HINFP PMID:17577209; IPI with TCF4 PMID:32296183; IPI with TNIP1 PMID:32296183; 2 more
- ANKRD33: enables, IPI with SDCBP PMID:32296183; IPI with TLX3 PMID:32296183; IPI with MBD3 PMID:32296183; IPI with BFSP2 PMID:32296183; 7 more
- TTK: enables, IPI with TPR PMID:19273613; IPI with NDC80 PMID:26068854; IPI with NUF2 PMID:26068854
- NASP: enables, IPI with UniProtKB:P68431 PMID:16189514; IPI with UniProtKB:P68431 PMID:19410544; IPI with UniProtKB:P68431 PMID:19498464; IPI with UniProtKB:P68431 PMID:20080577; 14 more
- LY6D: enables, IPI with AQP6 PMID:32296183; IPI with TMEM86B PMID:32296183; IPI with ELOVL4 PMID:32296183
- FCRL5: enables, IPI with USHBP1 PMID:32296183; IPI with CAGE1 PMID:32296183; IPI with AMOTL2 PMID:32296183
- CRY1: enables, IPI with FBXL3 PMID:17463251; IPI with GNAS PMID:20852621; IPI with UniProtKB:O54943 PMID:21613214; IPI with UniProtKB:O54943 PMID:21680841; 7 more
- CUL7: enables, IPI with TP53 PMID:17298945; IPI with OBSL1 PMID:21572988; IPI with COMMD7 PMID:21778237; IPI with COMMD2 PMID:21778237; 12 more
- VAMP8: enables, IPI with STX7 PMID:19557002; IPI with PICALM PMID:22118466; IPI with SNAP29 PMID:23217709; IPI with STX17 PMID:23217709; 11 more
- RPL27A (ribosomal protein L27a): enables, IPI with GTF2F2 PMID:20195357; IPI with CAND1 (occurs in nucleus) PMID:21145461; IPI with CAND1 (occurs in nucleus) PMID:30021884
- ZNF148: enables, IPI with SP1 PMID:12771217; IPI with UniProtKB:B7ZLH0 PMID:25416956; IPI with GLRX3 PMID:25416956; IPI with DEUP1 PMID:25416956; 17 more
- VIP: enables, IPI with DPP4 PMID:21314817; IPI with FAP PMID:21314817; IPI with VIPR1 PMID:23597562; IPI with SGTA PMID:25416956; 3 more
- ANKLE1: enables, IPI with BANF1 PMID:22399800; IPI with KIF23 PMID:41361016; IPI with RACGAP1 PMID:41361016
- SMPDL3A: enables, IPI with BRINP1 PMID:12442002
- HAND2: enables, IPI with MEF2C PMID:15486975; IPI with TCF4 PMID:25416956; IPI with RIPPLY1 PMID:32296183; IPI with SPANXN3 PMID:32296183; 6 more
- ATM: enables, IPI with ABL1 PMID:11375976; IPI with TERF1 PMID:11375976; IPI with MDC1 PMID:12607005; IPI with TERF1 PMID:15314656; 32 more
- TMEM237: enables, IPI with TMEM107 PMID:26595381; IPI with SLC52A3 PMID:30892938; IPI with TMEM72 PMID:32296183; IPI with UniProtKB:A5D903 PMID:32296183; 118 more
- NHLRC1: enables, IPI with EPM2A PMID:15930137; IPI with EPM2A (occurs in cytoplasm) PMID:15930137; IPI with AGL PMID:17908927; IPI with EPM2A (occurs in cytoplasm) PMID:21505799; 3 more
- NUP50: enables, IPI with TPR PMID:12802065; IPI with NPM1 PMID:16648475; IPI with KPNA3 PMID:25416956; IPI with KPNA4 PMID:25416956; 30 more
- NPY2R: enables, IPI with PYY PMID:23597562; IPI with UniProtKB:A5PKU2 PMID:32296183
- ZFYVE9: enables, IPI with SMAD2 PMID:10615055; IPI with SMAD3 PMID:12154125; IPI with LRP12 PMID:12809483; IPI with PPP1CC PMID:15231748; 19 more
- JMJD8: enables, IPI with PKM PMID:27199445
- RALGPS1 (Ral GEF with PH domain and SH3 binding motif 1): enables, IPI with CEP76 PMID:32296183
- ZNF576: enables, IPI with KRT15 PMID:25416956; IPI with TLE5 PMID:25416956; IPI with SH3GLB1 PMID:25416956; IPI with AP4B1 PMID:25416956; 8 more
- MPLKIP: enables, IPI with PLK1 PMID:17310276; IPI with NTAQ1 PMID:32296183; IPI with GORASP2 PMID:32296183; IPI with AKAP8L PMID:32296183
- GPR78: enables, IPI with PAK1 PMID:26940976; IPI with INPP5K PMID:26940976
- CDCP1: enables, IPI with YES1 PMID:21233420; IPI with SRC PMID:21233420; IPI with YES1 PMID:21725358; IPI with SRC PMID:21725358; 3 more
- ST6GAL1: enables, IPI with UniProtKB:P0C045 PMID:16237761
- ERCC3: enables, IPI with RAD23B PMID:10734143; IPI with XPC PMID:10734143; IPI with MNAT1 PMID:10801852; IPI with ERCC2 PMID:16669699; 36 more
- CPSF2: enables, IPI with SYMPK PMID:18288197; IPI with CSTF2 PMID:18688255; IPI with SYMPK PMID:18688255; IPI with CPSF3 PMID:18688255; 3 more
- TLNRD1: enables, IPI with SH2B2 PMID:32296183; IPI with CCM2 PMID:32296183; IPI with PICK1 PMID:32296183; IPI with CCM2 PMID:33961781; 1 more
- SSBP4: enables, IPI with LDB1 PMID:16189514; IPI with IL36RN PMID:16189514; IPI with ISL1 PMID:20211142; IPI with PIN1 PMID:21516116; 11 more
- DDI1: enables, IPI with CCL28 PMID:21516116; IPI with UBE2K PMID:25416956; IPI with CYGB PMID:25416956; IPI with CCL28 PMID:25416956; 19 more
- INPP5B: enables, IPI with PHETA2 PMID:21233288; IPI with PHETA1 PMID:21233288; IPI with OCRL PMID:25869668; IPI with RAB18 PMID:37774976
- NTNG1 (netrin G1): enables, IPI with LRRC4C PMID:14595443; IPI with LRRC4 PMID:21946559; IPI with LRRC4C PMID:21946559; IPI with NUDT16L1 PMID:33961781; 1 more
- AOC1 (amine oxidase copper containing 1): enables, IPI with TLX3 PMID:32296183; IPI with FOXH1 PMID:32296183; IPI with TIAL1 PMID:32296183; IPI with DAZAP2 PMID:32296183; 5 more
- BRIP1: enables, IPI with BRCA1 PMID:11301010; IPI with BRCA1 PMID:14576433; IPI with BRCA1 (occurs in site of double-strand break) PMID:15125843; IPI with BRCA1 (occurs in site of double-strand break) PMID:15133502; 19 more
- GRPEL2: enables, IPI with DBT PMID:28514442; IPI with DBT PMID:33961781; IPI with STOML2 PMID:37463214; IPI with DBT PMID:40205054
- APOA2 (apolipoprotein A2): enables, IPI with NAXE PMID:11991719; IPI with APOA1 PMID:14967812; IPI with NDRG1 PMID:17786215; IPI with CATSPER1 PMID:25416956; 16 more
- DAZ4: enables, IPI with DAZAP2 PMID:10857750; IPI with DAZL PMID:10857750; IPI with DAZAP1 PMID:10857750
- INTS8: enables, IPI with POLR2A PMID:16239144; IPI with INTS5 PMID:33548203; IPI with INTS5 PMID:33961781
- COG3: enables, IPI with UniProtKB:Q62991 PMID:19536132; IPI with TMEM115 PMID:24806965; IPI with DCTN2 PMID:32296183; IPI with KIFC3 PMID:32296183; 8 more
- TNFSF13B: enables, IPI with TNFRSF13B (occurs in membrane; occurs in cytosol; occurs in plasma membrane) PMID:10801128; IPI with TNFRSF17 PMID:10801128; IPI with TNFRSF13B (occurs in membrane; occurs in cytosol; occurs in plasma membrane) PMID:10880535; IPI with TNFRSF13B (occurs in membrane; occurs in cytosol; occurs in plasma membrane) PMID:10956646; 4 more
- TRIM39: enables, IPI with UBE2D1 PMID:16189514; IPI with UBE2D3 PMID:16189514; IPI with DCUN1D1 PMID:16189514; IPI with UBTD1 PMID:16189514; 86 more
- LMAN2: enables, IPI with SERPINA1 PMID:20477988
- CLC: enables, IPI with CEL PMID:11834744
- CAB39: enables, IPI with STK11 PMID:14676191; IPI with STRADB (occurs in nucleus) PMID:14676191; IPI with STK11 PMID:19513107; IPI with STRADA PMID:19513107; 31 more
- ZCCHC7: enables, IPI with UBE2I PMID:25416956; IPI with UniProtKB:Q59GP6 PMID:25416956; IPI with CARD9 PMID:25416956; IPI with UniProtKB:P0DOE7 PMID:25556234; 7 more
- GLB1L2: enables, IPI with CYSRT1 PMID:32296183; IPI with CAMK2A PMID:32296183
- CRABP2: enables, IPI with KASH5 PMID:25416956; IPI with ACTN2 PMID:25910212; IPI with CCND3 PMID:32296183; IPI with KASH5 PMID:32296183; 1 more
- PITX1: enables, IPI with DVL3 PMID:16189514; IPI with RBPMS PMID:16189514; IPI with ZBTB32 PMID:24722188; IPI with IPO13 PMID:24722188; 81 more
- GNG5: enables, IPI with GNB1 PMID:25416956; IPI with GOLGA2 PMID:25416956; IPI with TRAF1 PMID:25416956; IPI with KRT31 PMID:25416956; 9 more
- SEPHS2: enables, IPI with SEPHS1 PMID:33961781
- DRC4: enables, IPI with SMO PMID:21659505; IPI with POTEB3 PMID:32296183; IPI with CYSRT1 PMID:32296183; IPI with PLK4 PMID:32296183; 108 more
- USP14: enables, IPI with CXCR4 PMID:19106094; IPI with ERN1 PMID:19135427; IPI with PPP3CA PMID:19896943
- SPTBN1: enables, IPI with NF2 PMID:11779178; IPI with SPTA1 PMID:12820899; IPI with SPTAN1 (occurs in nucleus) PMID:12820899; IPI with ANK2 PMID:15262991; 8 more
- MICU1: enables, IPI with MCU PMID:21685886; IPI with MCU PMID:23101630; IPI with MCU (occurs in mitochondrion) PMID:23101630; IPI with MCU PMID:23178883; 14 more
- PBX4: enables, IPI with IPO13 PMID:25416956; IPI with TFIP11 PMID:25416956; IPI with IPO13 PMID:29892012; IPI with TFIP11 PMID:29892012; 74 more
- ABCG8: enables, IPI with ABCG5 PMID:16870176; IPI with ABCG5 PMID:27144356; IPI with MESD PMID:32296183
- HAPLN2: enables, IPI with GOLGA6L9 PMID:32296183; IPI with OIP5 PMID:32296183; IPI with PSTPIP1 PMID:32296183; IPI with KRT34 PMID:32296183; 39 more
- SCAND1 (SCAN domain containing 1): enables, IPI with ZNF263 PMID:16189514; IPI with ZNF24 PMID:16189514; IPI with ZSCAN20 PMID:16189514; IPI with ZNF165 PMID:16189514; 87 more
- SLC35C1: enables, IPI with APOD PMID:28514442; IPI with APOD PMID:33961781
- PADI4: enables, IPI with ANXA4 PMID:25416956; IPI with ANXA4 PMID:32296183; IPI with POU6F2 PMID:32296183; IPI with TRIB3 PMID:32296183
- KHNYN (KH and NYN domain containing): enables, IPI with NEDD8 PMID:30659753; IPI with PLOD3 PMID:32296183; IPI with TEPSIN PMID:32296183; IPI with RNF216 PMID:32296183
- DEUP1: enables, IPI with IFIT3 PMID:16189514; IPI with EXOC5 PMID:25416956; IPI with IFIT3 PMID:25416956; IPI with TFPT PMID:25416956; 49 more
- DDHD1 (DDHD domain containing 1): enables, IPI with SEC24C PMID:17428803; IPI with UniProtKB:Q01405 PMID:17428803; IPI with ZBTB24 PMID:32296183; IPI with CR1L PMID:32296183
- INTS1: enables, IPI with INTS12 PMID:28514442; IPI with INTS12 PMID:33961781; IPI with INTS12 PMID:40205054
- TAF11: enables, IPI with APPBP2 PMID:25416956; IPI with APPBP2 PMID:32296183; IPI with TBP PMID:7729427; IPI with TAF13 PMID:7729427; 3 more
- METTL27: enables, IPI with PIK3R3 PMID:25814554; IPI with VPS37C PMID:32296183; IPI with HGS PMID:32296183; IPI with TLX3 PMID:32296183; 45 more
- ARID3B: enables, IPI with TINF2 PMID:21044950; IPI with HCN1 PMID:37207277
- NCBP2AS2: enables, IPI with COX20 PMID:32296183; IPI with RHBDD2 PMID:32296183; IPI with LAMP2 PMID:32814053; IPI with COQ8A PMID:32814053; 1 more
- CLPTM1: enables, IPI with UniProtKB:Q8VCW4 PMID:21903422; IPI with SRD5A2 PMID:33961781; IPI with SLC10A2 PMID:33961781; IPI with SLC10A2 PMID:40355756
- SCAP: enables, IPI with INSIG2 PMID:17428920; IPI with RNF139 PMID:19706601; IPI with SPRING1 PMID:32111832
- CBLL2: enables, IPI with CYSRT1 PMID:32296183; IPI with MAPK9 PMID:32296183; IPI with KRTAP12-2 PMID:32296183; IPI with LONRF1 PMID:32296183; 3 more
- MTA2: enables, IPI with IKZF3 PMID:17646674; IPI with HDAC1 PMID:17956988; IPI with HDAC1 PMID:18451879; IPI with EHMT2 PMID:18451879; 25 more
- GRK6: enables, IPI with UniProtKB:P52205 PMID:20729810; IPI with HSP90AB1 PMID:22939624; IPI with HSP90AB1 PMID:32707033; IPI with GRK4 PMID:32707033; 22 more
- KMT5C: enables, IPI with CBX1 PMID:19486527; IPI with CBX3 PMID:19486527; IPI with CBX3 (occurs in nucleus) PMID:19486527; IPI with CBX3 (occurs in nucleus) PMID:24981860
- CTRL: enables, IPI with CLDN5 PMID:32296183; IPI with FAM209A PMID:32296183; IPI with FATE1 PMID:32296183
- NOL12: enables, IPI with TERF1 PMID:21044950; IPI with KRTAP10-7 PMID:25416956; IPI with CEP70 PMID:25416956; IPI with DVL3 PMID:25416956; 8 more
- CLVS1: enables, IPI with AHSP PMID:32296183
- TOM1: enables, IPI with TOLLIP PMID:14563850; IPI with TOM1 PMID:14613930; IPI with ZFYVE16 PMID:14613930; IPI with ZFYVE16 (occurs in early endosome) PMID:14613930; 28 more
- ATOSB (atos homolog B): enables, IPI with IKZF1 PMID:21516116; IPI with FHL5 PMID:21516116; IPI with TRAF4 PMID:21516116; IPI with KIF20A PMID:25416956; 68 more
- CAND2: enables, IPI with CNOT3 PMID:12207886; IPI with UBE3C PMID:12692129; IPI with GLP1R PMID:23864651; IPI with SYP PMID:32296183; 2 more
- ELAVL1: enables, IPI with ILF3 PMID:14731398; IPI with DHX36 PMID:14731398; IPI with ELAVL1 PMID:17632515; IPI with AGO2 PMID:17932509; 11 more
- PTPRE: enables, IPI with GRB2 PMID:10980613
- HECW1: enables, IPI with VAX1 PMID:32296183
- ARPC2: enables, IPI with ARPC4 PMID:11162547; IPI with VCL PMID:12473693; IPI with CORO1B PMID:16027158; IPI with CORO1B PMID:17350576; 2 more
- FERRY3: enables, IPI with PPP1R21 PMID:26496610; IPI with PRPF40A PMID:32814053; IPI with LAMP2 PMID:32814053; IPI with HMOX2 PMID:32814053; 4 more
- KRTAP13-3 (keratin associated protein 13-3): enables, IPI with NOTCH2NLA PMID:25416956; IPI with CYSRT1 PMID:32296183; IPI with TLX3 PMID:32296183; IPI with SLIT1 PMID:32296183; 70 more
- KYNU: enables, IPI with CTBP2 PMID:32296183; IPI with MCCD1 PMID:32296183; IPI with LMO4 PMID:32296183; IPI with PIP4K2B PMID:32296183; 4 more
- NFE4: enables, IPI with TFCP2, HDAC1, KAT2B PMID:15273251; IPI with HDAC1 PMID:15273251; IPI with CREBBP PMID:15273251; IPI with KAT2B PMID:15273251; 2 more
- LDAF1: enables, IPI with CACFD1 PMID:21516116; IPI with GAD2 PMID:25416956; IPI with COQ8A PMID:25416956; IPI with CACFD1 PMID:25416956; 9 more
- MSH6: enables, IPI with MSH2 PMID:10856833; IPI with PCNA PMID:11005803; IPI with MUTYH PMID:11801590; IPI with MSH2 PMID:14657349; 12 more
- WDR19: enables, IPI with IFT140 PMID:27173435; IPI with IFT122 PMID:27173435; IPI with IFT140 PMID:27932497; IPI with IFT122 PMID:27932497; 4 more
- KANSL2: enables, IPI with WDR5 PMID:24788516; IPI with WDR5 PMID:24981860; IPI with WDR5 PMID:27705803; IPI with WDR5 PMID:40205054
- FDPS: enables, IPI with ATXN1 PMID:16713569; IPI with ABHD16A PMID:32296183; IPI with RNF19B PMID:32296183; IPI with SSMEM1 PMID:32296183; 2 more
- PRR16: enables, IPI with DLG4 PMID:21653829; IPI with ABI2 PMID:25416956; IPI with NOD2 PMID:27812135; IPI with ABI2 PMID:29892012; 22 more
- CNBP: enables, IPI with UniProtKB:Q63009 PMID:24726729
- LRRK1: enables, IPI with DAPK1 PMID:19712061; IPI with LRRK2 PMID:19712061; IPI with LRRK2 PMID:20144646; IPI with ABL1 PMID:20697350; 6 more
- BOD1: enables, IPI with PLEKHF2 PMID:32296183; IPI with BAG3 PMID:32814053; IPI with CALB1 PMID:32814053; IPI with CTSB PMID:32814053; 13 more
- CARTPT: enables, IPI with CEACAM1 PMID:21982860; IPI with CEACAM6 PMID:21982860; IPI with MEIS2 PMID:32296183
- KIDINS220: enables, IPI with KRT34 PMID:32296183; IPI with FHL3 PMID:32296183; IPI with MPDZ PMID:36115835; IPI with DLG4 PMID:36115835; 21 more
- MT-ATP8: enables, IPI with PRICKLE3 PMID:32516135
- PLOD1: enables, IPI with HNRNPH2 PMID:26496610; IPI with HNRNPH2 PMID:28514442; IPI with HNRNPH2 PMID:33961781
- CHD1L: enables, IPI with PARP1 PMID:19661379; IPI with PARP1 PMID:19666485; IPI with CIAO1 PMID:23891004
- UPRT (uracil phosphoribosyltransferase homolog): enables, IPI with PYROXD1 PMID:16189514; IPI with PYROXD1 PMID:25416956; IPI with PYROXD1 PMID:31515488; IPI with PPL PMID:32296183; 8 more
- ADD2: enables, IPI with ADD1 PMID:33961781; IPI with ADD1 PMID:40205054
- RAB8A: enables, IPI with SNCA PMID:15207266; IPI with OPTN PMID:15837803; IPI with RABIF PMID:16541104; IPI with OCRL PMID:16902405; 39 more
- CSDC2: enables, IPI with PPP2R1A PMID:25416956; IPI with MEOX2 PMID:25416956; IPI with PPP2R1A PMID:31515488; IPI with PPP2R1A PMID:32296183; 2 more
- WFDC3: enables, IPI with GET3 PMID:32296183; IPI with LCE1F PMID:32296183
- CMSS1: enables, IPI with WFS1 PMID:32814053
- NDUFS4: enables, IPI with BCAP31 PMID:31206022
- FAM153A: enables, IPI with DYNLL1 PMID:32296183; IPI with ROPN1 PMID:32296183
- REC114: enables, IPI with MEI4 PMID:31704776; IPI with IHO1 PMID:31704776; IPI with MEI4 PMID:38148155
- GDF2: enables, IPI with ACVRL1 PMID:17068149; IPI with ENG PMID:28564608; IPI with ACVRL1 PMID:28564608
- ATG2B (autophagy related 2B): enables, IPI with WDR45 PMID:20562859; IPI with WDR45 PMID:33961781; IPI with WDR45 PMID:34524948; IPI with WDR45 PMID:35271311
- SCEL: enables, IPI with TXNIP PMID:14632196; IPI with GOLGA2 PMID:21516116; IPI with NMI PMID:21516116; IPI with FXR2 PMID:25416956; 7 more
- PKP1: enables, IPI with KRT14 PMID:10852826; IPI with KRT18 PMID:10852826; IPI with KRT8 PMID:10852826; IPI with VIM PMID:10852826; 23 more
- GPR37: enables, IPI with PACRG PMID:14532270; IPI with SLC6A3 PMID:17519329; IPI with GLP1R PMID:23864651; IPI with YIF1A PMID:28298427; 24 more
- TMOD4: enables, IPI with TXN2 PMID:32296183
- GRIN1: enables, IPI with DLG4 PMID:11937501; IPI with UniProtKB:Q62936 PMID:11937501; IPI with GRIN2B PMID:17047094; IPI with GRIN3A PMID:17997397; 25 more
- ITGA5: enables, IPI with CCN3 PMID:12695522; IPI with ITGB1 (occurs in nucleus) PMID:12724312; IPI with FBN1 PMID:12807887; IPI with ADAM17 PMID:14970227; 18 more
- WIZ: enables, IPI with CTBP2 PMID:16702210; IPI with CTBP1 PMID:16702210
- CSPP1: enables, IPI with GOLGA2 PMID:25416956; IPI with RINT1 PMID:25416956; IPI with MRFAP1L1 PMID:25416956; IPI with RPGRIP1 PMID:25416956; 7 more
- THAP3: enables, IPI with OGT PMID:20200153; IPI with NUTF2 PMID:32296183; IPI with UBL5 PMID:32296183; IPI with DNALI1 PMID:32814053; 22 more
- SLC49A3: enables, IPI with ERGIC3 PMID:32296183
- RPS20: enables, IPI with NEDD8 PMID:18274552; IPI with NEDD8 PMID:21145461; IPI with UniProtKB:Q6S8E0 PMID:22046132; IPI with LRRK2 PMID:24725412; 6 more
- LZTR1: enables, IPI with TUBGCP4 PMID:19060904; IPI with TUBGCP4 PMID:29892012; IPI with GABARAPL2 PMID:32296183; IPI with SMAD4 PMID:35512704
- SHPK: enables, IPI with TRAF3 PMID:28514442; IPI with THYN1 PMID:28514442; IPI with TRAF3 PMID:33961781; IPI with THYN1 PMID:33961781
- RYK: enables, IPI with DVL1 PMID:15454084
- CX3CR1: enables, IPI with CCDC167 PMID:32296183; IPI with RAMP3 (occurs in plasma membrane) PMID:39083597; IPI with CX3CL1 PMID:9931005
- ELOVL5: enables, IPI with CERS2 PMID:20937905; IPI with TSNARE1 PMID:32296183; IPI with C2CD2L PMID:32296183; IPI with GOSR2 PMID:32296183; 12 more
- CAMP: enables, IPI with UniProtKB:Q834B6 PMID:31818937
- CCDC24: enables, IPI with GATA1 PMID:25416956; IPI with USHBP1 PMID:25416956; IPI with RNF31 PMID:25416956; IPI with CDC23 PMID:25416956; 31 more
- TTC7B: enables, IPI with EFR3B PMID:23229899; IPI with PI4KA PMID:26571211; IPI with HYCC1 PMID:26571211; IPI with EFR3B PMID:26571211; 5 more
- BTN2A2: enables, IPI with PSMA3 PMID:25416956; IPI with FATE1 PMID:25416956; IPI with PEX12 PMID:32296183; IPI with SLC30A4 PMID:32296183; 34 more
- ATP5F1A: enables, IPI with PLG PMID:10077593; IPI with ATPAF2 PMID:11410595; IPI with TUFM PMID:11741979; IPI with AIMP1 PMID:11741979; 26 more
- SVIP: enables, IPI with DERL1 PMID:17872946; IPI with UBXN6 PMID:32296183
- SUCLG1: enables, IPI with SUCLG2 PMID:28514442; IPI with SUCLG2 PMID:32627745; IPI with SUCLG2 PMID:33961781
- NRXN3: enables, IPI with UniProtKB:Q3KNR5 PMID:32296183; IPI with MPDZ PMID:36115835; IPI with DLG4 PMID:36115835; IPI with APBA1 PMID:36115835; 16 more
- MRGBP: enables, IPI with MORF4L2 PMID:12963728; IPI with MORF4L1 PMID:12963728; IPI with MORF4L2 PMID:15647280; IPI with MORF4L1 PMID:15647280; 23 more
- ANKS6 (ankyrin repeat and sterile alpha motif domain containing 6): enables, IPI with ANKS3 PMID:24998259; IPI with NEK8 PMID:26967905; IPI with TMEM120B PMID:32296183; IPI with SMIM1 PMID:32296183; 14 more
- CD72: enables, IPI with CD5 PMID:1711157; IPI with ATP6AP2 PMID:32296183; IPI with CLDN7 PMID:32296183; IPI with NRG1 PMID:32296183; 11 more
- HERC2: enables, IPI with RNF8 PMID:20023648; IPI with XPA PMID:20304803; IPI with SPZ1 PMID:28514442; IPI with FBXL5 PMID:28514442; 10 more
- CST1 (cystatin SN): enables, IPI with SGTA PMID:25416956; IPI with CSNK2B PMID:32296183; IPI with ASPH PMID:32296183; IPI with UBQLN2 PMID:32296183; 1 more
- RHBDF2: enables, IPI with FRMD8 PMID:29897333; IPI with FRMD8 PMID:29897336
- PRKAG1: enables, IPI with PRKAA1 PMID:16306228; IPI with FNIP1 PMID:17028174; IPI with FNIP2 PMID:18403135; IPI with PRKAB1 PMID:18480843; 53 more
- AURKA: enables, IPI with AURKAIP1 PMID:12244051; IPI with TPX2 PMID:14580337; IPI with DLGAP5 PMID:15987997; IPI with BORA PMID:16890155; 44 more
- GDAP1: enables, IPI with TMEM218 PMID:32296183; IPI with ABHD16A PMID:32296183; IPI with APOD PMID:32296183; IPI with CLCN7 PMID:32296183; 37 more
- ATP5MC1: enables, IPI with TRIM69 PMID:25416956; IPI with ACTN2 PMID:25910212; IPI with TRIM69 PMID:31515488; IPI with TMEM70 PMID:31652072; 2 more
- SLC10A4: enables, IPI with TMEM218 PMID:32296183; IPI with COL4A5 PMID:32296183; IPI with VMA12 PMID:32296183; IPI with SLC35A4 PMID:32296183; 1 more
- STK35: enables, IPI with OSBPL3 PMID:32296183
- TMEM254: enables, IPI with LEUTX PMID:32296183; IPI with ATP6V0E1 PMID:32296183; IPI with PAGE1 PMID:32296183; IPI with CD74 PMID:32296183; 35 more
- PRKCG: enables, IPI with HSP90AB1 PMID:22939624; IPI with PRKCA PMID:28514442; IPI with HSP90AB1 PMID:31980649; IPI with PRKCA PMID:31980649; 9 more
- SOAT2: enables, IPI with TMBIM6 PMID:32296183
- GJB2 (gap junction protein beta 2): enables, IPI with PEX12 PMID:32296183; IPI with GPR42 PMID:32296183; IPI with FFAR2 PMID:32296183; IPI with KCNK5 PMID:32296183; 32 more
- DUS2 (dihydrouridine synthase 2): enables, IPI with PRKRA PMID:18096616; IPI with EIF2AK2 PMID:18096616
- ZNF85: enables, IPI with CEP76 PMID:25416956
- DAZ2: enables, IPI with DAZAP2 PMID:10857750; IPI with DAZL PMID:10857750; IPI with DAZAP1 PMID:10857750; IPI with ATXN1 PMID:32296183
- GARS1: enables, IPI with UniProtKB:Q9CZD3 PMID:17545306; IPI with UniProtKB:Q9CZD3 PMID:17595294; IPI with BATF PMID:32814053; IPI with SOCS4 PMID:32814053; 4 more
- NUAK2: enables, IPI with LATS1 PMID:19927127; IPI with SMAD3 PMID:30622137; IPI with GRIPAP1 PMID:32296183; IPI with SFN PMID:32707033; 2 more
- ZBED8L: enables, IPI with UniProtKB:G2XKQ0 PMID:25416956; IPI with RBM39 PMID:25416956; IPI with RGL3 PMID:32296183
- UTP23: enables, IPI with PDE9A PMID:25416956; IPI with TRIM27 PMID:25416956; IPI with TCF4 PMID:25416956; IPI with TRIM23 PMID:25416956; 21 more
- UBE2O (ubiquitin conjugating enzyme E2 O): enables, IPI with UBA52 PMID:19549727; IPI with UniProtKB:O35182 PMID:23455153; IPI with UniProtKB:O35253 PMID:23455153; IPI with APPL1 PMID:25416956; 11 more
- FAM9A (family with sequence similarity 9 member A): enables, IPI with KDM1A PMID:23455924; IPI with PRMT1 PMID:23455924; IPI with MLLT3 PMID:28514442; IPI with TRAF5 PMID:32296183; 55 more
- CXCL10: enables, IPI with DPP4 PMID:18275857; IPI with DPP4 PMID:21314817; IPI with CCL21 PMID:28381538; IPI with PF4 PMID:28381538; 7 more
- SUN2: enables, IPI with SYNE3 PMID:18396275; IPI with SYNE1 PMID:18396275; IPI with SYNE2 PMID:18396275; IPI with UniProtKB:O08579 PMID:19933576; 35 more
- ZCWPW1: enables, IPI with UniProtKB:Q6FHY5 PMID:26871637; IPI with L3MBTL3 PMID:26871637
- PDCL (phosducin like): enables, IPI with PSMC5 PMID:21516116; IPI with CCT5 PMID:24375412; IPI with PSMC5 PMID:25416956; IPI with CCT3 PMID:28514442; 11 more
- RADIL: enables, IPI with GATA1 PMID:25416956; IPI with MAGEA11 PMID:25416956; IPI with KRT31 PMID:25416956; IPI with CEP76 PMID:25416956; 7 more
- NKD2: enables, IPI with TGFA PMID:15064403; IPI with PPP2R3A PMID:15687260; IPI with TGFA PMID:18757723; IPI with RNF25 PMID:18757723; 2 more
- RABL3: enables, IPI with RAP1GDS1 PMID:31406347; IPI with RAB11A PMID:36052645
- S100A7A: enables, IPI with UniProtKB:Q5SY68 PMID:32296183; IPI with CLVS2 PMID:32296183
- CYBRD1: enables, IPI with STX4 PMID:21516116; IPI with STX4 PMID:25416956; IPI with STX4 PMID:25910212; IPI with GOSR2 PMID:32296183; 19 more
- TAB2: enables, IPI with MAP3K7 PMID:11460167; IPI with TRAF6 PMID:11518704; IPI with MAP3K7 PMID:14743216; IPI with TAB1 PMID:14743216; 39 more
- FBXO43 (F-box protein 43): enables, IPI with PPP2R1A PMID:32296183; IPI with SKP1 PMID:32296183; IPI with ANAPC10 PMID:34595750
- KNOP1: enables, IPI with AP2M1 PMID:32296183
- C1QTNF3: enables, IPI with C1QTNF3 PMID:20952387; IPI with COLGALT2 PMID:28514442; IPI with HTT PMID:32814053; IPI with COLGALT2 PMID:33961781
- DEFA6: enables, IPI with UBQLN1 PMID:25416956; IPI with UBQLN1 PMID:31515488; IPI with SGTB PMID:32296183; IPI with UBQLN2 PMID:32296183
- PEF1: enables, IPI with PDCD6 PMID:16189514; IPI with CALCOCO2 PMID:16189514; IPI with DAZAP2 PMID:16189514; IPI with KLHL12 PMID:16189514; 46 more
- USP49: enables, IPI with FKBP5 PMID:19615732; IPI with PSMC5 PMID:23824326; IPI with RUVBL1 PMID:23824326; IPI with FKBP5 PMID:25036637; 3 more
- AP2A2: enables, IPI with CLN3 PMID:15598649; IPI with UniProtKB:Q61743 PMID:16902404; IPI with ABCB11 PMID:22262466; IPI with UniProtKB:P98078 PMID:22323290; 6 more
- ANAPC2: enables, IPI with UBE2S PMID:23708001; IPI with UBE2S, CDC23 PMID:23708001; IPI with FBXO5 PMID:23708001; IPI with FBXO5 PMID:26083744; 2 more
- SNCAIP: enables, IPI with SNCA (occurs in Lewy body) PMID:10319874; IPI with PRKN PMID:11590439; IPI with SNCA PMID:11956199; IPI with SNCA (occurs in Lewy body) PMID:12044636; 5 more
- ALYREF: enables, IPI with NXF1 PMID:11546874; IPI with DDX39B (occurs in nucleus) PMID:11979277; IPI with DDX39B (occurs in nucleus) PMID:14667819; IPI with DDX39A PMID:15047853; 18 more
- BLOC1S6: enables, IPI with STX12 PMID:12191018; IPI with BLOC1S5 PMID:12191018; IPI with BLOC1S1 (occurs in BLOC-1 complex) PMID:15102850; IPI with DTNBP1 (occurs in BLOC-1 complex) PMID:15102850; 64 more
- UNC119: enables, IPI with LCK PMID:14757743; IPI with FYN PMID:14757743; IPI with ARL3 PMID:16169070; IPI with ARL15 PMID:16169070; 41 more
- ITPRIPL1: enables, IPI with SGTA PMID:25416956; IPI with UBQLN1 PMID:25416956; IPI with SGTA PMID:32296183; IPI with TRAF2 PMID:32296183; 2 more
- TYSND1: enables, IPI with ARHGEF39 PMID:33961781
- ZHX2: enables, IPI with NFYA PMID:12741956; IPI with ZHX1 PMID:12741956; IPI with ZHX1 PMID:26496610; IPI with VHL PMID:30026228; 2 more
- PYCR3: enables, IPI with SDCBP PMID:25416956; IPI with SDCBP PMID:32296183; IPI with BAG4 PMID:32296183; IPI with PSMB1 PMID:32296183; 2 more
- PGM2: enables, IPI with TINF2 PMID:21044950; IPI with HSPB1 PMID:25277244
- SLC16A9: enables, IPI with EIF4A2 PMID:25416956; IPI with KLC4 PMID:25416956; IPI with MRPL11 PMID:25416956
- REEP4: enables, IPI with SFN PMID:15778465; IPI with TSNARE1 PMID:32296183; IPI with TMEM120B PMID:32296183; IPI with SMIM1 PMID:32296183; 100 more
- ERAP2: enables, IPI with ERAP1 (occurs in endoplasmic reticulum) PMID:15908954
- RARRES1: enables, IPI with KIF11 PMID:21303978; IPI with MAPRE1 PMID:21303978; IPI with AGBL2 PMID:21303978; IPI with SPINK2 (occurs in perinucleolar compartment) PMID:31886233
- RAD50: enables, IPI with RINT1 PMID:11096100; IPI with RBBP8 PMID:18716619; IPI with RAD17 PMID:24534091; IPI with ATRX (occurs in nucleus) PMID:24651726; 2 more
- MFN1: enables, IPI with MFN2 PMID:19052620; IPI with MAVS PMID:20019757; IPI with THG1L PMID:25008184; IPI with MFN2 PMID:28514442; 2 more
